Gene set: CNR1/2 -> Membrane Transport
Species: Homo sapiens
Database: Enrichr library Elsevier Pathway Collection
Set type: genes taking part in a curated pathway
Resource: http://www.transgene.ru/disease-pathways/

Genes (12):
TRPV1, CNR1, GNA15, CNR2, GNAI2, ITPR1, SLC6A3, TRPA1, GNAI1, PDPK1, GNAI3, KCNK3
